microRNA set: GO0007212 dopamine receptor signaling pathway
Species: Homo sapiens
Database: miEAA, miRWalk GO mature

microRNAs (12):
- hsa-miR-96-5p
- hsa-miR-335-5p
- hsa-miR-324-5p
- hsa-miR-421
- hsa-let-7b-5p
- hsa-miR-193b-3p
- hsa-miR-182-5p
- hsa-miR-17-5p
- hsa-miR-106b-5p
- hsa-miR-124-3p
- hsa-miR-16-5p
- hsa-miR-26b-5p
